Organism: Bos taurus
Source: Gene Ontology annotations
Aspect: biological process
Evidence codes: IEA electronic annotation

Genes annotated directly (2):
- SMO (smoothened, frizzled class receptor): involved in, IEA
- FOXF1 (forkhead box F1): involved in, IEA

GO term: midgut development
The process whose specific outcome is the progression of the midgut over time, from its formation to the mature structure. The midgut is the middle part of the alimentary canal from the stomach, or entrance of the bile duct, to, or including, the large intestine.
Identifier: GO:0007494
Parent terms: is a digestive tract development
